# ACRIDINE

Organism: Homo sapiens
Source: Probes & Drugs

Targets (5):
- MAPT (microtubule associated protein tau): biochemical pActivity 5.0
- ALDH1A1 (aldehyde dehydrogenase 1 family member A1): biochemical pActivity 4.45
- GLA (galactosidase alpha): biochemical pActivity 4.85
- HPGD (15-hydroxyprostaglandin dehydrogenase): biochemical pActivity 4.8
- ACHE (acetylcholinesterase (Yt blood group)): cellular pActivity 5.17
